Organism: Homo sapiens
Source: Enrichr library PFOCR Pathways 2023
Set type: genes read from a pathway figure of a published paper
Resource: https://pfocr.wikipathways.org/

Genes (54):
BCL10, CARD11, CBLB, CD14, CD3E, CD3G, CD40, CD80, CDA, CDK4, CHUK, CSF2, CTLA4, CTSK, DAO, DLG1, FOS, FYN, GRAP2, GRB2, ICOS, IFNG, IKBKB, IKBKG, IL10,
IL18, IL2, IL4, IL6, LAT, LBP, LCK, LCP2, LY96, MAL, MAPK1, MAPK10, MAPK13, MYD88, NCK1, NFKB1, PAK1, PIK3CA, PTPN6, RHOA, RIPK1, SOST, TAB2, TBK1, TIRAP,
TLR2, TOLLIP, TRA, VAV2

Set: PMC5352059 F4
Study: PMC5352059
